# mating projection

Organism: Candida albicans SC5314
Source: Gene Ontology annotations
Aspect: cellular component
Evidence codes: IDA direct assay

The projection formed by unicellular fungi in response to mating pheromone.

Genes annotated directly (1):
- HWP1 (adhesin factor HWP1): located in, IDA PMID:14565982

Further genes annotated to more specific terms (37):
RVS162 SLM2 ARC15 RAS1 ACT1 ACF2 TPM2 CSC25 FIG1 RVS167 CAALFM_C207640WA CRN1 CDC24 CAALFM_C114060WA SPA2 BNI1 ENG1 CDC12 MYO5 MYO2 KAR9 XOG1 BNR1 CDC10 RVS161
PFY1 CAALFM_C401950WA BEM1 CAALFM_C108840WA CAALFM_C106320WA CAALFM_C600260WA GSC1 FUS1 WAL1 PRM1 TUB4 HOF1

Identifier: GO:0005937
Parent terms: is a plasma membrane bounded cell projection
Child terms with annotated genes: mating projection base (1); mating projection septin ring (1); mating projection tip (34); mating projection membrane (2)
